Organism: Homo sapiens
Source: miEAA, GO Annotations indirect mature

microRNAs (52):
- hsa-miR-548d-3p
- hsa-miR-6077
- hsa-miR-2113
- hsa-miR-5583-5p
- hsa-miR-301b-5p
- hsa-miR-155-5p
- hsa-miR-21-5p
- hsa-miR-548aj-3p
- hsa-miR-3692-3p
- hsa-miR-593-5p
- hsa-miR-6833-5p
- hsa-miR-548ac
- hsa-miR-5010-3p
- hsa-miR-3129-3p
- hsa-miR-548aq-3p
- hsa-miR-548x-3p
- hsa-miR-211-3p
- hsa-miR-367-3p
- hsa-miR-4733-3p
- hsa-miR-5589-3p
- hsa-miR-3921
- hsa-miR-32-5p
- hsa-miR-140-3p
- hsa-let-7b-5p
- hsa-miR-615-3p
- hsa-miR-548ae-3p
- hsa-miR-25-3p
- hsa-miR-3152-3p
- hsa-miR-3190-3p
- hsa-miR-6753-5p
- hsa-miR-548j-3p
- hsa-miR-4653-5p
- hsa-miR-7-5p
- hsa-miR-484
- hsa-miR-548z
- hsa-miR-137-3p
- hsa-miR-106a-3p
- hsa-miR-92a-3p
- hsa-miR-769-5p
- hsa-miR-92b-3p
- hsa-miR-4328
- hsa-miR-4778-3p
- hsa-miR-301a-5p
- hsa-miR-4752
- hsa-let-7a-5p
- hsa-miR-548h-3p
- hsa-miR-548ah-3p
- hsa-miR-548bb-3p
- hsa-miR-146a-3p
- hsa-miR-548am-3p
- hsa-miR-7113-5p
- hsa-miR-363-3p

microRNA set: branched-chain-amino-acid transaminase activity (GO:0004084)
